GO term: sterol transport
Species: Saccharomyces cerevisiae S288C
Database: Gene Ontology annotations
Description: The directed movement of sterols into, out of or within a cell, or between cells, by means of some agent such as a transporter or pore. Sterols are steroids with one or more hydroxyl groups and a hydrocarbon side-chain in the molecule.
Identifier: GO:0015918
Parent terms: is a lipid transport; is a organic hydroxy compound transport
Child terms with annotated genes: intracellular sterol transport (9); sterol import (6)
Aspect: biological process
Evidence codes: IBA biological aspect of ancestor; IDA direct assay; IEA electronic annotation; IGI genetic interaction; IMP mutant phenotype

Genes annotated directly (17):
- DAN1 (Dan1p): involved in, IMP PMID:12077145
- DMO1 (Dmo1p): involved in, IMP PMID:16251356
- HES1 (oxysterol-binding protein related protein HES1): involved in, IGI with SWH1 PMID:16585271; IGI with OSH7 PMID:16585271; IGI with OSH3 PMID:16585271; IGI with OSH6 PMID:16585271; 4 more
- KES1 (oxysterol-binding protein KES1): involved in, IDA PMID:16585271; IGI with SWH1 PMID:16585271; IGI with OSH7 PMID:16585271; IGI with OSH3 PMID:16585271; 6 more
- LAF1 (Laf1p): acts upstream of or within, IMP PMID:33255682
- LAM4 (Lam4p): acts upstream of or within, IMP PMID:33255682
- NCR1 (sphingolipid transporter): involved in, IDA PMID:31543266; IBA; IEA
- NPC2 (sterol transporter): involved in, IDA PMID:31543266; IEA; IBA
- OSH2 (oxysterol-binding protein related protein OSH2): involved in, IGI with SWH1 PMID:16585271; IGI with OSH7 PMID:16585271; IGI with OSH3 PMID:16585271; IGI with OSH6 PMID:16585271; 3 more
- OSH3 (oxysterol-binding protein related protein OSH3): involved in, IMP PMID:16585271; IDA PMID:20008566
- OSH6 (oxysterol-binding protein OSH6): involved in, IGI with SWH1 PMID:16585271; IGI with OSH7 PMID:16585271; IGI with OSH3 PMID:16585271; IGI with OSH2 PMID:16585271; 2 more
- OSH7 (oxysterol-binding protein related protein OSH7): involved in, IGI with SWH1 PMID:16585271; IGI with OSH3 PMID:16585271; IGI with OSH6 PMID:16585271; IGI with OSH2 PMID:16585271; 2 more
- PRY1 (sterol-binding protein): involved in, IGI with PRY2 PMID:23027975; IMP PMID:23027975; IEA
- PRY2 (sterol-binding protein): involved in, IGI with PRY1 PMID:23027975; IMP PMID:23027975; IEA
- PRY3 (Pry3p): involved in, IMP PMID:23027975; IEA
- SWH1 (oxysterol-binding protein related protein SWH1): involved in, IGI with OSH7 PMID:16585271; IGI with OSH3 PMID:16585271; IGI with OSH6 PMID:16585271; IGI with OSH2 PMID:16585271; 3 more
- YSP2 (Ysp2p): acts upstream of or within, IMP PMID:33255682

Further genes annotated to more specific terms (11):
ARV1 AUS1 CLA4 DET1 LAM1 LAM5 LAM6 PDR11 SIP3 SKM1 STE20
